# lipid droplet organization

Organism: Rattus norvegicus
Source: Gene Ontology annotations
Aspect: biological process
Evidence codes: IBA biological aspect of ancestor; IEA electronic annotation; ISO sequence orthology; ISS sequence or structural similarity

A process that is carried out at the cellular level which results in the assembly, arrangement of constituent parts, or disassembly of a lipid particle.

Genes annotated directly (16):
- Aup1 (AUP1, lipid droplet regulating VLDL assembly factor): involved in, ISS; ISO
- Bscl2 (BSCL2 lipid droplet biogenesis associated, seipin): acts upstream of or within, ISO | involved in, ISS; IBA; ISO
- Cidec (cell death-inducing DFFA-like effector c): involved in, ISO
- Ddhd2 (DDHD domain containing 2): acts upstream of or within, ISO | involved in, ISO
- Fitm1 (fat storage-inducing transmembrane protein 1): involved in, IEA; ISO
- Fitm2 (fat storage-inducing transmembrane protein 2): involved in, IEA; ISS; ISO
- Ldah (lipid droplet associated hydrolase): involved in, IBA
- Plin5 (perilipin 5): involved in, ISS; IEA; ISO
- Pnpla2 (patatin like domain 2, triacylglycerol lipase): acts upstream of or within, ISO | involved in, IBA; IEA
- Pnpla3 (patatin like domain 3, 1-acylglycerol-3-phosphate O-acyltransferase): involved in, IEA; ISO
- Ppia (peptidylprolyl isomerase A): involved in, ISO
- Ppial4d (peptidylprolyl isomerase A (cyclophilin A)-like 4D): involved in, ISO
- Ppid (peptidylprolyl isomerase D): involved in, ISS; ISO
- Rab18 (RAB18, member RAS oncogene family): acts upstream of or within, ISO | involved in, IBA
- Rab3gap1 (RAB3 GTPase activating protein catalytic subunit 1): acts upstream of or within, ISO | involved in, ISS
- Tspo2 (translocator protein 2): involved in, IEA; ISO

Genes annotated directly: acts upstream of or within, ISO (4):
Tbc1d20, Faf2, Ptgfrn, Spart

Further genes annotated to more specific terms (24):
- Cds1 (CDP-diacylglycerol synthase 1)
- Cds2 (CDP-diacylglycerol synthase 2)
- Chka (choline kinase alpha)
- Cidea (cell death-inducing DFFA-like effector a)
- Cideb (cell death-inducing DFFA-like effector b)
- Dab2ip (DAB2 interacting protein)
- Fabp1 (fatty acid binding protein 1)
- Fabp2 (fatty acid binding protein 2)
- Fabp4 (fatty acid binding protein 4)
- Kat5 (lysine acetyltransferase 5)
- Ldaf1 (lipid droplet assembly factor 1)
- Mospd2 (motile sperm domain containing 2)
- Negr1 (neuronal growth regulator 1)
- Pisd (phosphatidylserine decarboxylase)
- Pla2g4c (phospholipase A2 group IVC)
- Plin2 (perilipin 2)
- Plin3 (perilipin 3)
- Prkaa1 (protein kinase AMP-activated catalytic subunit alpha 1)
- Prkaa2 (protein kinase AMP-activated catalytic subunit alpha 2)
- Rab40c (Rab40c, member RAS oncogene family)
- Rnf213 (ring finger protein 213)
- Smim22 (small integral membrane protein 22)
- Sqle (squalene epoxidase)
- Zfyve1 (zinc finger FYVE-type containing 1)

Identifier: GO:0034389
Synonyms: adiposome organization; lipid body organization; lipid particle organisation; lipid particle organization
Parent terms: is a organelle organization
Child terms with annotated genes: lipid droplet formation (21); lipid droplet fusion (5); lipid droplet disassembly (7)
